# axo-dendritic protein transport

Organism: Homo sapiens
Source: Gene Ontology annotations
Aspect: biological process
Evidence codes: IEA electronic annotation

The directed movement of proteins along microtubules in neuron projections.

Genes annotated directly (2):
- BLOC1S6 (biogenesis of lysosomal organelles complex 1 subunit 6): involved in, IEA
- MECP2 (methyl-CpG binding protein 2): involved in, IEA

Further genes annotated to more specific terms (9):
KIF5A, HSPB1, KIF5B, NETO1, DLG2, MAP1A, KIF5C, MAPK8IP3, RAB27B

Identifier: GO:0099640
Parent terms: is a axo-dendritic transport; is a protein transport along microtubule
Child terms with annotated genes: anterograde axonal protein transport (9); retrograde axonal protein transport (2)
